Disease: median neuropathy
Species: Drosophila melanogaster
Database: Alliance of Genome Resources disease annotations
Description: Disease involving the median nerve, from its origin at the BRACHIAL PLEXUS to its termination in the hand. Clinical features include weakness of wrist and finger flexion, forearm pronation, thenar abduction, and loss of sensation over the lateral palm, first three fingers, and radial half of the ring finger. Common sites of injury include the elbow, where the nerve passes through the two heads of the pronator teres muscle (pronator syndrome) and in the carpal tunnel (CARPAL TUNNEL SYNDROME).
Identifier: DOID:571
Synonyms: Distal Medial Neuropathies; Distal Medial Neuropathy; Median Nerve Disease; Median Nerve Diseases; Median Nerve Neuralgia; Median Nerve Neuralgias
Parent terms: is a mononeuritis of upper limb and mononeuritis multiplex
Child terms with annotated genes: carpal tunnel syndrome (2)
Evidence codes: IEA electronic annotation

Associated genes (2):
- Egfr (Epidermal growth factor receptor): marker via orthology, IEA based on Egfr (Rno), Erbb2 (Rno), Erbb3 (Rno), Erbb4 (Rno)
- vn (vein): marker via orthology, IEA based on Nrg1 (Rno)

Further genes annotated to more specific terms (2):
Tsp, CG30016
